Znfx1
Mus musculus, miEAA, miRTarBase mature

microRNAs (3):
mmu-miR-17-5p, mmu-miR-19b-3p, mmu-miR-301b-3p
